# negative regulation of sperm capacitation

Organism: Homo sapiens
Source: Gene Ontology annotations
Aspect: biological process
Evidence codes: IMP mutant phenotype

Any process that stops, prevents or reduces the frequency, rate or extent of sperm capacitation.

Genes annotated directly (1):
- PAEP (progestagen associated endometrial protein): involved in, IMP PMID:15883155

Identifier: GO:1902491
Synonyms: down regulation of sperm capacitation; down-regulation of sperm capacitation; downregulation of sperm capacitation
Parent terms: is a negative regulation of multicellular organismal process; is a regulation of sperm capacitation; is a negative regulation of cell maturation; is a negative regulation of reproductive process
Regulates: negatively regulates sperm capacitation
